# establishment of vesicle localization

Organism: Canis lupus familiaris
Source: Gene Ontology annotations
Aspect: biological process
Evidence codes: IEA electronic annotation

The directed movement of a vesicle to a specific location.

Genes annotated directly: involved in, IEA (6):
IKBKG, MYO5A, MYO5C, RAB11A, SYT11, TESK1

Further genes annotated to more specific terms (61):
- TRAK2 (trafficking kinesin protein 2)
- LOC102153289 (kinesin-like protein KIF28P)
- A0A8I3Q617
- BLOC1S2 (biogenesis of lysosomal organelles complex 1 subunit 2)
- BLOC1S4 (biogenesis of lysosomal organelles complex 1 subunit 4)
- SNAP91 (synaptosome associated protein 91)
- UNC13C (unc-13 homolog C)
- RAB27A (RAB27A, member RAS oncogene family)
- LIN7B (lin-7 homolog B, crumbs cell polarity complex component)
- CCDC186 (coiled-coil domain containing 186)
- MX2 (MX dynamin like GTPase 2)
- BICDL2 (BICD family like cargo adaptor 2)
- BLOC1S5 (biogenesis of lysosomal organelles complex 1 subunit 5)
- FYCO1 (FYVE and coiled-coil domain autophagy adaptor 1)
- UNC13A (unc-13 homolog A)
- PPFIA2 (PTPRF interacting protein alpha 2)
- LIN7A (lin-7 homolog A, crumbs cell polarity complex component)
- SPG11 (SPG11 vesicle trafficking associated, spatacsin)
- PICALM (phosphatidylinositol binding clathrin assembly protein)
- DNM3 (dynamin 3)
- AP3B1 (adaptor related protein complex 3 subunit beta 1)
- SNCA (synuclein alpha)
- BLOC1S3 (biogenesis of lysosomal organelles complex 1 subunit 3)
- DYNC1I1 (dynein cytoplasmic 1 intermediate chain 1)
- RAB17 (RAB17, member RAS oncogene family)
- AP3M1 (adaptor related protein complex 3 subunit mu 1)
- CADPS (calcium dependent secretion activator)
- MX1 (MX dynamin like GTPase 1)
- MREG (melanoregulin)
- HAP1 (huntingtin associated protein 1)
- STXBP2 (syntaxin binding protein 2)
- RAB3A (RAB3A, member RAS oncogene family)
- UNC13B (unc-13 homolog B)
- NDEL1 (nudE neurodevelopment protein 1 like 1)
- KIF16B (kinesin family member 16B)
- AP3D1 (adaptor related protein complex 3 subunit delta 1)
- LIN7C (lin-7 homolog C, crumbs cell polarity complex component)
- TOR1A (torsin family 1 member A)
- NDE1 (nudE neurodevelopment protein 1)
- DTNBP1 (dystrobrevin binding protein 1)
- AP3S1 (adaptor related protein complex 3 subunit sigma 1)
- CADPS2 (calcium dependent secretion activator 2)
- A0A8I3P4P5
- HTT (huntingtin)
- KIF5B (kinesin family member 5B)
- TMEM230 (transmembrane protein 230)
- SNAPIN (SNAP associated protein)
- BLOC1S1 (biogenesis of lysosomal organelles complex 1 subunit 1)
- RAB1A (RAB1A, member RAS oncogene family)
- DNM1 (dynamin 1)
- QTRT1 (queuine tRNA-ribosyltransferase catalytic subunit 1)
- TRAK1 (trafficking kinesin protein 1)
- CLN3 (CLN3 lysosomal/endosomal transmembrane protein, battenin)
- CDK5 (cyclin dependent kinase 5)
- AP3S2 (adaptor related protein complex 3 subunit sigma 2)
- AP3M2 (adaptor related protein complex 3 subunit mu 2)
- AP3B2 (adaptor related protein complex 3 subunit beta 2)
- BICDL1 (BICD family like cargo adaptor 1)
- STXBP3 (syntaxin binding protein 3)
- COPS5 (COP9 signalosome subunit 5)
- TRIM46 (tripartite motif containing 46)

Identifier: GO:0051650
Synonyms: establishment of vesicle localisation
Parent terms: is a vesicle localization; is a establishment of localization in cell; is a establishment of organelle localization
Child terms with annotated genes: synaptic vesicle transport (32); establishment of pigment granule localization (6); vesicle cytoskeletal trafficking (32); dense core granule transport (1); exosomal secretion (3); dense core granule exocytosis (7)
